Organism: Homo sapiens
Source: MSigDB 2026.2.Hs, GO biological process

Members (87):
EEF2K, TSC1, CLSTN3, PRKCA, THBS2, LRRC4B, SEMA4A, PTPRD, ROCK1, SEMA4D, CFL1, IQSEC2, MYOC, SLITRK3, NRP1, LRRC4C, ACVRL1, ABL1, EFNA5, DSG3, NRXN1, NLGN1, GRID2, EPHB1, SDC4,
EPHB2, CLSTN1, ACE2, NLGN2, FERMT2, NPHP4, CRB3, CAV1, CDKL5, S100A10, SLITRK1, CLDN5, THY1, IL1RAPL1, IRX3, TEK, DLG4, COL16A1, KDR, DLG5, PPM1F, CUX2, SMAD3, VEGFA, SRPX2,
STAU2, WNT7A, SLITRK2, CLSTN2, BDNF, PTK2, RAC1, OXT, GPRASP3, MAP4K4, GDF2, AGRN, SYNDIG1, EPHB3, IL1RAP, HRG, IL17A, CNTNAP2, ANKRD28, SLITRK6, AGT, VSTM5, SLITRK5, NPHP1, NLGN3,
SFRP1, CLDN1, WNT4, ITGB1BP1, ST8SIA2, ARMCX5-GPRASP2, TBX5, PTPRJ, ADNP, EPHA2, SLITRK4, GHRL

Gene set: GOBP_POSITIVE_REGULATION_OF_CELL_JUNCTION_ASSEMBLY
positive regulation of cell junction assembly
Exact source: GO:1901890
